short cochlear hair cell stereocilia
Mus musculus, Mouse Genome Informatics, Mammalian Phenotype annotations of single-gene genotypes

reduced length of the nonmotile, actin-filled specialized microvilli (stereocilia) which are normally arrayed on cochlear inner and outer hair cells

Identifier: MP:0004524
Parent terms: is a abnormal cochlear hair cell stereociliary bundle morphology
Child terms with annotated genes: short outer hair cell stereocilia (5); short inner hair cell stereocilia (8)

Genes whose perturbation gives this phenotype (9):
- Eps8 (EGFR pathway substrate 8): Eps8<tm1Ppdf>/Eps8<tm1Ppdf> PMID:23918390
- Eps8l2 (EPS8-like 2): Eps8l2<tm1Wma>/Eps8l2<tm1Wma> PMID:23918390
- Espn (espin): Espn<je>/Espn<je> PMID:16206170
- Fscn2 (fascin actin-bundling protein 2): Fscn2<em1Fhan>/Fscn2<em1Fhan> PMID:30082328
- Myo15a (myosin XVA): Myo15a<tm1.1Jebd>/Myo15a<tm1.1Jebd> PMID:26302205
- Myo7a (myosin VIIA): Myo7a<polka>/Myo7a<polka> PMID:20016096
- Pcdh15 (protocadherin 15): Pcdh15<av-3J>/Pcdh15<av-3J> PMID:11124469; Pcdh15<av-J>/Pcdh15<av-J> PMID:11124469; Pcdh15<av-2J>/Pcdh15<av-2J> PMID:11124469
- Prickle1 (prickle planar cell polarity protein 1): Prickle1<tm1.2Asw>/Prickle1<tm1.2Asw> PMID:25190059
- Whrn (whirlin): Whrn<wi>/Whrn<wi> PMID:18160714

Further genes annotated to more specific terms (8):
Actb, Elmod3, Gfi1, Gpsm2, Grxcr1, Pls1, Ptprq, Rdx
